Organism: Homo sapiens
Source: ChEA3, ARCHS4 co-expression library
Content: the 300 genes whose expression follows the factor's most closely across public RNA-seq samples

Co-expressed genes (300):
RAB11AP2, OR10J9P, BUB1P1, KPNA7, MTCO1P46, TUBBP5, TUBB7P, ZAR1L, ZP4, ADAD1, NLRP13, SMC1B, OOEP, NLRP4, ACCSL, SPATA22, CCNB3, TUBB8P4, TUBB8B, BCL2L10, MKRN6P, BEND7, TUBB8P7, NLRP9, EBLN1,
HORMAD1, ZNF840P, HSF2BP, GDF9, ACTL8, SLC9C1, RAD51AP2, H1-8, WEE2, SPO11, KHDC3L, MTND4P10, FBXO36P1, BOD1, IGHEP1, ALKAL2, RPL34P26, MAJIN, OR8G5, VIM2P, TUBB8, TUBA3E, ZCWPW1, ZP2, CCDC73,
FKBP6, SYCE1, MTND2P16, ZNF541, DPPA3, FMR1NB, DAZL, CFAP58, HNRNPA1P8, NCAPD2P1, TRIM77, DNMT1, PABPN1L, OOSP2, GEMIN5, BTG4, MC2R, FDX2, DNAI7, SLC25A31, MTCO1P45, PIGF, DPPA5, MOS, TUBB8P9,
CCT8L1P, ZNF99, EIF4A3P1, CT47B1, REC114, FIGLA, ODAD4, FAM220A, SSX2B, PCP4L1, DPPA3P2, PADI6, TOPAZ1, TPRXL, VN2R1P, DMRTC2, CT45A7, SUPT20HL2, DPEP3, IZUMO1R, OR10J4, SYCP3, TUBB8P10, TRIM77BP, CFAP144P2,
CBX1P3, NAA11, TEX19, TCL1A, ZP3, INCA1, NLRP11, MEIOSIN, HERC5, RPL21P106, HDGFL1, DDX4, FAM228A, TUBA3D, PRSS50, SSU72L3, AURKC, RBM46, MAEL, PHF8, RBMY1B, FAM221B, HOXD1, POTEB3, SOHLH2,
RNASE10, ZC2HC1B, TDRD6, STAG3, TKTL1, SYCP1, SYCP2, OOSP1, TDRD9, SH2D4A, TEX14, SPANXN3, TDRD10, MTND2P24, GTF2A1L, TUBB8P6, VN1R4, TMCO5B, ABCC6P1, SPDYC, MTCO1P15, IL17B, TECTA, MEIKIN, ANKRD31,
TENT4A, MYH16, TFDP3, PELP1, OR4F8P, FAM13A, ZNF613, MTND5P12, MAGEC1, TUBB8P11, GABRA3, RPL23AP68, NLRP5, AURKA, SSX2, FOXR1, ZNF215, UBE2DNL, MTCO3P8, RBMY1D, RAB5B, MTCO1P53, ZAR1, WDCP, TEX13D,
H1-1, TDRD1, CT45A6, TUBB8P8, OR1N1, HENMT1, PNLDC1, SAXO1, HORMAD2, PDE8B, RBMY1A1, PAGE2B, PCNA, DEFB119, BMP15, GAGE12J, PRPS1L1, PAIP1, MTND4P35, FUCA1P1, TSPY7P, PTTG1, SLC25A41, ZMYND19, SCML1,
CAPZA3, OR2A12, DUXAP3, STK31, SHCBP1L, PROSER1, ANKRD7, RNF34, RPL21P132, OR51A8P, SMC3, OR4F2P, PKD1L3, RNF17, TEX12, GPR39, PGM5, USP2, SLC22A20P, LCN9, TLE6, SPANXN4, SLC6A5, SVOPL, ZSWIM3,
IQCB1, VDAC1P10, TPTE, ESCO2, MICAL2, MTMR3, DLGAP5, SSX3, HPF1, MTATP6P2, RADIL, YBX2, FTHL17, YIF1B, FBXO47, MTCO1P14, FAM236A, ALG1L15P, RIIAD1, EMX1, ANHX, LGALS13, FAM9C, UNKL, TEX15,
DCAF4L2, TSPY2, GNA14, RNF212B, ANKRD26P1, RPS3AP54, DCDC2, A4GNT, ARMC2, GRB7, MSRA, HSF5, GAGE2A, CCDC27, SLC38A8, TACC3, CT45A5, MTCYBP7, MTCO1P22, GUCY2GP, ZP1, FAM209B, NAA35, RPL21P12, OTX2,
CHAF1A, BRDT, CPEB1, H1-6, CT45A3, MTND4P26, UHRF1, GK2, TKTL2, USP6, TSPYL6, SKOR1, SPATA31F2P, ESX1, TENT5D, IWS1, TCAM1P, CHCHD4P4, SSMEM1, OR8G3, RPS20P22, MARK2P5, PARL, DEPDC7, HMGB4

Transcription factor: DMRTB1 (DMRT like family B with proline rich C-terminal 1)
